# ABCA10

Organism: Homo sapiens
Source: miEAA, miRTarBase mature

microRNAs (2):
hsa-miR-1281 hsa-miR-6785-3p
